Compound: SIB 1893
Species: Homo sapiens
Database: DSigDB
Evidence: ChEMBL activity

Targets (3):
- RAB9A (RAB9A, member RAS oncogene family): Potency 11220.2 nM
- ATAD5 (ATPase family AAA domain containing 5): Potency 4107.8 nM
- NPC1 (NPC intracellular cholesterol transporter 1): Potency 12995.3 nM
